# protoheme IX farnesyltransferase activity

Organism: Arabidopsis thaliana
Source: Gene Ontology annotations
Aspect: molecular function
Evidence codes: IBA biological aspect of ancestor; IEA electronic annotation

Catalysis of the reaction: protoheme IX + (2E,6E)-farnesyl diphosphate + H2O = heme O + diphosphate.

Genes annotated directly (1):
- COX10 (cytochrome c oxidase 10): enables, IEA; IBA

Identifier: GO:0008495
Synonyms: haem O synthase activity; heme A:farnesyltransferase activity; heme O synthase activity; protohaem IX farnesyltransferase activity
Parent terms: is a prenyltransferase activity
